Organism: Macaca mulatta
Source: Gene Ontology annotations
Aspect: cellular component
Evidence codes: IBA biological aspect of ancestor; IEA electronic annotation

Genes annotated directly (4):
- BBLN (bublin coiled coil protein): colocalizes with, IEA
- KNTC1: is active in, IBA | located in, IEA
- RAB11A (RAB11A, member RAS oncogene family): colocalizes with, IEA
- ZW10: is active in, IBA | located in, IEA

Genes annotated directly: located in, IEA (17):
- CHMP2A (charged multivesicular body protein 2A)
- CHMP4B (charged multivesicular body protein 4B)
- CHMP3 (charged multivesicular body protein 3)
- CHMP6 (charged multivesicular body protein 6)
- CHMP4C (charged multivesicular body protein 4C)
- CHMP7 (charged multivesicular body protein 7)
- CHMP5 (charged multivesicular body protein 5)
- CLASP2 (cytoplasmic linker associated protein 2)
- A0A5F8A6J7
- KIF18A (kinesin family member 18A)
- CHMP2B (charged multivesicular body protein 2B)
- TM9SF1 (transmembrane 9 superfamily member 1)
- CHMP4A (charged multivesicular body protein 4A)
- CHMP1B (charged multivesicular body protein 1B)
- A0A1D5QK65
- CLASP1 (cytoplasmic linker associated protein 1)
- CENPE (centromere protein E)

GO term: kinetochore microtubule
Any of the spindle microtubules that attach to the kinetochores of chromosomes by their plus ends, and maneuver the chromosomes during mitotic or meiotic chromosome segregation.
Identifier: GO:0005828
Synonyms: pole-to-kinetochore microtubule
Parent terms: is a spindle microtubule
